Organism: Homo sapiens
Source: Enrichr library CellMarker 2024
Set type: marker genes of a cell type
Resource: http://bio-bigdata.hrbmu.edu.cn/CellMarker/

Genes (338):
ABCA7, ABHD15, ABI2, ADA, ADAM19, ADGRG5, AHCY, AHI1, AHNAK2, ALDH5A1, ALOX5AP, ANKRD36, ANKRD36B, ANKS3, APP, ARHGEF4, ARL6IP6, ASPH, ATP13A2, ATP2A3, B4GALT1, BCL11A, BEX4, BLNK, BTAF1,
CAPN15, CARD11, CCDC50, CCDC69, CCR2, CCR7, CCS, CD164, CD2AP, CD4, CD40, CD80, CD83, CD86, CD8A, CD99, CDCA7L, CEP135, CLCN5, CLEC4C, CLIC3, CLN8, CMKLR1, CNP, COBLL1,
COL24A1, CREB3L2, CRIM1, CRYM, CSF2RB, CSNK1E, CTNS, CTSB, CUX2, CXCR3, CYB561A3, CYP46A1, CYSLTR1, CYTH4, DAAM1, DAB2, DAPK2, DCK, DCPS, DENND5B, DERL3, DHRS7, DHTKD1, DPPA4, DSN1,
DUSP5, EFHC1, EGLN3, EIF4A3, EMB, EPHB1, ERN1, ERO1B, ERP29, FAABTP, FCHSD2, FHIP1A, FKBP2, FLNB, FMNL3, FOXRED2, FUT7, FZD3, GAB1, GALNT2, GAPT, GAS6, GGA2, GLCE, GNG7,
GPM6B, GPR183, GZMB, HERPUD1, HIGD1A, HNRNPA1L2, HPS4, HSP90B1, IDH3A, IFI44L, IFNLR1, IGFBP3, IGFLR1, IL3RA, IQGAP2, IRF2BP2, IRF4, IRF7, IRF8, ITGAE, ITM2C, ITPR1, ITPR2, JCHAIN, KANK1,
KIRREL3, KRR1, KRT5, LAIR1, LAMP5, LGALS13, LGMN, LILRA4, LILRB4, LIME1, LMAN1, LRP8, LRRC36, LTB, LY9, MAGED1, MAN2B1, MAP1A, MAP2K6, MAP4K4, MAPKAPK2, MCOLN2, MDFIC, MDN1, MEF2D,
MFSD2A, MGAT4A, MIF4GD, MILR1, MRPL36, MS4A6A, MYB, MYBL2, MYO1E, MZB1, N4BP2, N4BP2L1, NAPSA, NCF1, NEK8, NELL1, NFATC2IP, NFX1, NGLY1, NIBAN3, NICN1, NOP56, NOTCH4, NPC1, NPC2,
NUCB2, OCLN, OFD1, OGT, P2RY14, P2RY6, P4HB, PACSIN1, PAFAH2, PAIP1, PAPLN, PARK7, PARP10, PCMTD1, PCNX1, PCYOX1, PDCD1LG2, PDCD4, PDCD6, PDIA4, PFKFB2, PFKP, PHC3, PHEX, PHLPP2,
PIK3CD, PLAAT3, PLD4, PLP2, PLXNA4, POLB, PPARA, PPFIBP1, PPM1J, PPM1K, PPP1R14B, PPP6R1, PTCRA, PTK7, PTPRC, PTPRCAP, PTPRS, QDPR, RABGAP1L, RASD1, RCL1, RIOX2, RNASE6, RNASEH2B, RNASET2,
RNF5, RRBP1, RREB1, RUBCN, RUBCNL, RUNX2, S100PBP, SBDS, SCAMP5, SCARB2, SCN9A, SEC11C, SEC61A1, SEC61B, SEC61G, SEL1L3, SELENOS, SELL, SERPINF1, SERTAD2, SETBP1, SFT2D2, SGSM3, SIDT1, SIT1,
SIVA1, SLA2, SLC12A2, SLC12A3, SLC15A4, SLC20A1, SLC23A2, SLC2A1, SLC33A1, SLC38A1, SLC38A2, SLC3A2, SLC7A11, SLC7A5, SMC6, SMPD3, SND1, SNRNP25, SNRPN, SORL1, SP4, SPART, SPCS1, SPIB, SPICE1,
SPNS3, SPON2, SRPRA, SSR4, ST3GAL2, ST3GAL4, ST6GALNAC4, STAMBPL1, STMN1, STRBP, STT3A, SULF2, SUSD1, SYS1, TACC1, TASP1, TATDN3, TAX1BP3, TBC1D4, TBCC, TCF4, TCL1A, TEX2, TGFBI, TGFBR2,
TLR7, TMEM109, TMEM63A, TMIGD2, TNFAIP3, TNFRSF21, TP53I11, TP53I13, TPM2, TPST2, TRAF4, TRAM1, TRDMT1, TRIM74, TRRAP, TSPAN13, TSPAN3, TTC24, TUBB6, TULP4, TUT4, TXN, TXNDC5, UBA5, UBE2J1,
UGCG, USP11, USP24, VAMP1, VEGFB, VIPR2, ZBTB33, ZDHHC17, ZDHHC4, ZFAT, ZFYVE26, ZNF506, ZNF527

Gene list: Plasmacytoid Dendritic Cell Blood Human
